# neoplasms, prostatic; prostatic neoplasms

Organism: Homo sapiens
Source: Harmonizome dataset GAD Gene-Disease Associations
Set type: disease
Association: gene-disease associations curated from genetic association studies
Measurement: genetic association by data aggregation from genome-wide association and other genetic association studies

disease cluster belonging to disease group cancer (Genetic Association Database)

Genes (11):
- AR (androgen receptor)
- BRAF (B-Raf proto-oncogene, serine/threonine kinase)
- FAS (Fas cell surface death receptor)
- FUT2 (fucosyltransferase 2 (H blood group))
- KRAS (KRas proto-oncogene, GTPase)
- MSMB (microseminoprotein beta)
- PDE11A (phosphodiesterase 11A)
- TNF (tumor necrosis factor)
- TNFRSF10A (TNF receptor superfamily member 10a)
- TNFRSF10B (TNF receptor superfamily member 10b)
- VDR (vitamin D receptor)
